GO term: proteoglycan catabolic process
Species: Sus scrofa
Database: Gene Ontology annotations
Description: The chemical reactions and pathways resulting in the breakdown of proteoglycans, any glycoprotein in which the carbohydrate units are glycosaminoglycans.
Identifier: GO:0030167
Synonyms: proteoglycan breakdown; proteoglycan catabolism; proteoglycan degradation
Parent terms: is a proteoglycan metabolic process; is a glycoprotein catabolic process
Child terms with annotated genes: heparan sulfate proteoglycan catabolic process (11); chondroitin sulfate proteoglycan catabolic process (4); dermatan sulfate proteoglycan catabolic process (2); keratan sulfate proteoglycan catabolic process (1)
Aspect: biological process
Evidence codes: IEA electronic annotation

Genes annotated directly (3):
- ADAMTS12 (ADAM metallopeptidase with thrombospondin type 1 motif 12): involved in, IEA
- ADAMTS4 (ADAM metallopeptidase with thrombospondin type 1 motif 4): involved in, IEA
- ADAMTS20 (ADAM metallopeptidase with thrombospondin type 1 motif 20): involved in, IEA

Further genes annotated to more specific terms (16):
- GALNS (galactosamine (N-acetyl)-6-sulfatase)
- GLB1 (galactosidase beta 1)
- GNS (glucosamine (N-acetyl)-6-sulfatase)
- GPC1 (glypican 1)
- GUSB (glucuronidase beta)
- HEXA (hexosaminidase subunit alpha)
- HGSNAT (heparan-alpha-glucosaminide N-acetyltransferase)
- HPSE (heparanase)
- HYAL1 (hyaluronidase 1)
- HYAL4 (hyaluronidase 4)
- IDS (iduronate 2-sulfatase)
- LOC100154844 (heparan-alpha-glucosaminide N-acetyltransferase)
- NAGLU (N-acetyl-alpha-glucosaminidase)
- SGSH (N-sulfoglucosamine sulfohydrolase)
- SULF1 (sulfatase 1)
- SULF2 (sulfatase 2)
